Organism: Caenorhabditis elegans
Source: WormEnrichr library GO Biological Process GeneRIF
Set type: genes linked to the term through PubMed papers that mention both

Genes (15):
- let-7 (ncRNA)
- lgl-1 (Lethal giant larvae homologue 2 domain-containing protein)
- pmk-1 (Mitogen-activated protein kinase pmk-1)
- ced-3 (Cell death protein 3 subunit p17)
- ubc-18 (Ubiquitin-conjugating enzyme E2 ubc-18)
- skn-1 (BZIP domain-containing protein;Protein skinhead-1)
- ced-4 (Cell death protein 4)
- bre-5 (Beta-1,3-galactosyltransferase bre-5;Hexosyltransferase)
- alg-1 (Protein argonaute-1)
- daf-16 (Forkhead box protein O)
- zif-1 (Zinc finger-interacting factor 1)
- gld-2 (Poly(A) RNA polymerase gld-2;polynucleotide adenylyltransferase)
- wwp-1 (E3 ubiquitin-protein ligase wwp-1)
- egl-1 (Programmed cell death activator egl-1)
- ced-9 (Apoptosis regulator ced-9)

Gene list: positive regulation of translation (GO:0045727)
